Phenotype: impaired branching involved in respiratory bronchiole morphogenesis
Species: Mus musculus
Database: Mouse Genome Informatics, Mammalian Phenotype annotations of single-gene genotypes
Description: partial or complete failure of the process in which the branched structure of the respiratory bronchioles are generated
Identifier: MP:0011034
Parent terms: is a abnormal branching involved in respiratory bronchiole morphogenesis

Genes whose perturbation gives this phenotype (3):
- Hoxa5 (homeobox A5): Hoxa5<tm1Rob>/Hoxa5<tm1Rob> PMID:9441679
- Lox (lysyl oxidase): Lox<tm1Soin>/Lox<tm1Soin> PMID:16192629
- Nkx2-1 (NK2 homeobox 1): Nkx2-1<tm1Jaw>/Nkx2-1<tm1Jaw> PMID:12829717
